# aortic valve morphogenesis

Organism: Homo sapiens
Source: miEAA, miRPathDB GO Biological process mature

microRNAs (18):
hsa-miR-124-3p hsa-miR-135a-5p hsa-miR-138-5p hsa-miR-144-5p hsa-miR-145-5p hsa-miR-146a-5p hsa-miR-199a-5p hsa-miR-200b-3p hsa-miR-200c-3p hsa-miR-204-5p hsa-miR-206 hsa-miR-211-5p hsa-miR-214-3p hsa-miR-296-5p hsa-miR-30c-5p hsa-miR-4693-5p hsa-miR-506-3p hsa-miR-590-5p
